Organism: Homo sapiens
Source: MSigDB 2026.2.Hs, Human Phenotype Ontology

Members (234):
AARS1, ABCA1, ABCD3, ABHD12, ACTA1, ACTN2, ADAMTS15, ADCY6, ADSS1, AFG3L2, AGL, AIFM1, ALDH18A1, ALS2, ANG, ANO5, ANXA11, APTX, ARHGAP19, ASAH1, ATAD3A, ATL1, ATL3, ATP13A2, ATP1A1,
ATP7A, ATXN1, ATXN2, ATXN3, B4GALNT1, BAG3, BICD2, BSCL2, C19orf12, CADM3, CAV3, CCNF, CCT5, CEP126, CFAP410, CHCHD10, CHMP2B, CHP1, CHRNA1, COA7, COASY, COL6A1, COMP, COX18, CPLANE1,
CPT1C, CUL4B, CYP27A1, DAO, DARS2, DCAF8, DCTN1, DNAJB2, DNM2, DOK7, DYSF, EGR2, ERBB4, ERLIN1, FBLN5, FGD4, FIG4, FLNC, FLRT1, FUS, FXN, GAN, GARS1, GBA2, GBF1,
GDAP1, GIPC1, GJB1, GLE1, GLT8D1, GNB4, GNE, GTPBP2, HARS1, HINT1, HK1, HNRNPA1, HSPB1, HSPB3, HSPB8, IBA57, IDUA, IGHMBP2, INF2, ITPR3, JAG1, JPH1, KDM5C, KIF1A, KIF1B,
KIF1C, KIF5A, KLC2, KLHL9, KRT14, KRT5, LDB3, LITAF, LMNA, LRP12, LRSAM1, MAG, MARS1, MATR3, MED25, MFN2, MME, MORC2, MPV17, MPZ, MRE11, MSTO1, MT-TE, MTMR2, MTRFR,
MUSK, MYH14, MYH7, MYOT, NDC1, NDRG1, NDUFA9, NEB, NEFH, NEFL, NEK1, NEMF, NGLY1, NOTCH2NLC, NUTM2B-AS1, OPTN, PDK3, PEX10, PFN1, PHKA1, PIK3R5, PLEKHG5, PLOD3, PMP2, PMP22,
PNKP, PNPLA6, POLG, POMGNT2, PRPH, PRPS1, PRX, PTRH2, PTRHD1, RAB7A, RAI1, REEP1, RILPL1, RTN2, RYR1, SACS, SBF2, SCO2, SDHA, SDHAF1, SDHB, SDHD, SETX, SH3TC2, SIGMAR1,
SLC12A6, SLC25A21, SLC25A46, SLC39A13, SLC52A3, SLC5A6, SLC5A7, SMN1, SMN2, SOD1, SORD, SOX10, SPART, SPAST, SPG11, SPTAN1, SPTBN4, SPTLC1, SPTLC2, SQSTM1, STUB1, SVBP, SYNE1, SYT2, TAF15,
TARDBP, TBCE, TBCK, TBK1, TCAP, TDP1, TFG, TIA1, TIMM8A, TNR, TNXB, TOR1AIP1, TPM3, TREM2, TRIM2, TRMT2B, TRPV4, TTN, TWNK, TYMP, UBAP2L, UBQLN2, UNC13A, VAPB, VCP,
VPS13A, VPS13D, VRK1, WARS1, YARS1, YY1, ZBTB20, ZC4H2, ZFYVE26

Gene set: HP_DISTAL_AMYOTROPHY
Distal amyotrophy. Muscular atrophy affecting muscles in the distal portions of the extremities. [https://orcid.org/0000-0002-0736-9199]
Exact source: HP:0003693
